Disease: retinitis pigmentosa 73
Species: Rattus norvegicus
Database: Alliance of Genome Resources disease annotations
Description: A retinitis pigmentosa that has material basis in mutation in the HGSNAT gene on chromosome 8p11.
Identifier: DOID:0110389
Synonyms: RP73
Parent terms: is a autosomal recessive disease; is a retinitis pigmentosa
Evidence codes: IEA electronic annotation

Associated genes (1):
- Hgsnat (heparan-alpha-glucosaminide N-acetyltransferase): implicated via orthology, IEA based on HGSNAT (Hsa)
